Set: MP:0008725 enlarged heart atrium
Species: Mus musculus
Database: Enrichr library MGI Mammalian Phenotype 2017
Set type: genes associated with a phenotype

Genes (14):
- Hras (Hras proto-oncogene, GTPase)
- Pard3 (par-3 family cell polarity regulator)
- Plxnd1 (plexin D1)
- Ace (angiotensin I converting enzyme)
- Chd2 (chromodomain helicase DNA binding protein 2)
- Cox15 (cytochrome c oxidase assembly protein 15)
- Fgf9 (fibroblast growth factor 9)
- Egln1 (egl-9 family hypoxia-inducible factor 1)
- Nos3 (nitric oxide synthase 3, endothelial cell)
- Ift172 (intraflagellar transport 172)
- Casq2 (calsequestrin 2)
- Zfpm2 (zinc finger protein, multitype 2)
- Folr1 (folate receptor alpha)
- RNR2
